Znrf2
Mus musculus, miEAA, miRTarBase mature

microRNAs (3):
- mmu-miR-7b-5p
- mmu-miR-340-5p
- mmu-miR-136-5p
